# sp1

Organism: Homo sapiens
Source: Harmonizome dataset GeneRIF Biological Term Annotations
Set type: biological term
Association: gene-biological term associations from literature-supported statements describing functions of genes
Measurement: association by literature curation

Sp1 transcription factor. The protein encoded by this gene is a zinc finger transcription factor that binds to GC-rich motifs of many promoters. The encoded protein is involved in many cellular processes, including cell differentiation, cell growth, apoptosis, immune responses, response to DNA damage, and chromatin remodeling. Post-translational modifications such as phosphorylation, acetylation, glycosylation, and proteolytic processing significantly affect the activity of this protein, which can be an activator or a repressor. Three transcript variants encoding different isoforms have been found for this gene. [provided by RefSeq, Nov 2014] (NCBI Entrez Gene Database, 6667)

Genes (558):
A4GALT, AACS, ABCA1, ABCB1, ABCC1, ABCC3, ABCC8, ABCG2, ABO, ACO2, ADAM15, ADAM17, ADAM23, ADAMTS1, ADAMTS4, ADCYAP1R1, ADGRE5, ADIPOR1, ADM, ADRA1D, AGTR1, AGXT, AKT1, AKT3, ALAS2,
ALOX12, ALOX15B, ALOX5, APBB1, APOE, ARNT, ARSB, ASNS, ASPN, ASS1, ATF3, ATF7IP, ATM, ATP1B1, ATP2A2, ATP2C1, ATP4A, B3GAT1, B4GALT5, BACE1, BBC3, BCL2, BCL2L2, BIRC5, BMI1,
BMP4, BMPR1A, BRCA2, BRD7, BRK1, BSG, BTRC, CA9, CADM1, CAPNS1, CASP8, CASP9, CBS, CBX5, CCKBR, CCL2, CCL20, CCN2, CCNA2, CCNB1, CCND1, CCNT1, CCR7, CD151, CD1D,
CD209, CD2AP, CD55, CD59, CD81, CDC25A, CDC42BPG, CDCA7L, CDK1, CDK4, CDK6, CDKN1A, CDKN1B, CDKN2A, CDKN2C, CDKN2D, CDX2, CEBPA, CEBPB, CENPH, CENPW, CEP131, CERS2, CES1, CETP,
CFTR, CGB5, CHGA, CHI3L1, CHRNA7, CKAP2, CLDN3, CLDN4, COL11A2, COL1A1, COL1A2, COL2A1, COX7A1, CREB1, CREBBP, CREM, CRMP1, CSNK2A1, CTBP1, CTH, CXADR, CXCL14, CYP1A1, CYP1B1, CYP24A1,
DBF4, DCK, DDIT4, DHCR24, DHFR, DLC1, DNASE2, DNMT1, DNMT3A, DPYD, DRG2, E2F1, E2F7, ECEL1, EGF, EGFR, EGR1, EIF2AK2, ELAVL1, ELF1, ELF3, ELF4, ELMO3, ENG, EP300,
EPAS1, EPHX1, EPHX2, EPOR, ESR1, ESR2, ETS1, ETV4, EZH2, EZR, F2R, FASLG, FASN, FBN1, FCER1G, FERMT2, FGF2, FGFR1, FGFR4, FHL2, FKBP4, FLT4, FMR1, FOSL1, FOXA1,
FOXM1, FUT4, FYN, GABPA, GAPDH, GAST, GATA1, GATA4, GATA6, GCNT1, GFER, GIPR, GNAI2, GP6, GRIA2, GSTM2, GSTP1, GTF2B, H3-3A, HAS1, HAS2, HDAC1, HDAC2, HDAC4, HDAC6,
HGF, HIF1A, HINT1, HMGA1, HMOX1, HNF1A, HNF4A, HPSE, HSD11B2, HSD17B11, HSD17B2, HSF1, HSP90AA1, HTT, IER3, IER3IP1, IFNG, IGF1, IGF1R, IGFBP3, IKBKE, IL10, IL15, IL1B, IL21R,
IL24, IL6, INS, INSR, IRS2, ITGA5, ITGA6, ITGAV, IVL, JUN, JUND, KAT2B, KCTD10, KDR, KEAP1, KIRREL2, KISS1, KLF1, KLF10, KLF3, KLF4, KLF6, KLF8, KMT2A, KRT14,
KRT16, LAMA3, LAMTOR5, LCMT2, LDHC, LGALS3, LHCGR, LHX4, LIG4, LMNA, LMO4, LMX1A, LPL, LTBP3, LTBR, LTC4S, MACC1, MACROD1, MAD1L1, MALAT1, MAOA, MAP2K1, MAP2K2, MAP3K1, MAPK1,
MAPK14, MAPK3, MAPK8, MAPK9, MAZ, MC4R, MDM2, MET, MFN2, MGARP, MGST1, MIER1, MIF, MIR106A, MIR129-1, MIR133B, MIR141, MIR145, MIR146B, MIR149, MIR182, MIR200A, MIR200B, MIR21, MIR22,
MIR23A, MIR27A, MIR27B, MIR29B1, MIR29B2, MIR330, MIR335, MIR365A, MIRLET7A2, MKI67, MMP14, MMP16, MMP2, MMP28, MPL, MRTFA, MTA2, MTA3, MTF1, MUC1, MUC5AC, MVP, MYC, MYCN, MYD88,
MYOD1, MZF1, NAGS, NDUFV1, NDUFV2, NEWENTRY, NFATC1, NFIC, NFKB1, NFKB2, NFYA, NFYB, NFYC, NGFR, NKX3-1, NME1, NME5, NOS1, NOS3, NPHS1, NRF1, NRGN, NRP1, OGG1, OPRM1,
OTSC1, PARP1, PCAT4, PCK1, PCSK9, PDGFD, PDPN, PGR, PIGM, PIK3CA, PIK3CG, PKD1, PLAA, PLAUR, PLD1, PMAIP1, PMEPA1, PODXL, POR, POU2F1, PPARA, PPARG, PPP2CA, PPP2R1A, PRDM1,
PREX1, PRKCA, PRKCD, PRKCE, PRKCZ, PRKD3, PRKDC, PRKG1, PRKRA, PRLR, PRNP, PROCR, PROM1, PROS1, PROZ, PRSS50, PSG5, PSIP1, PTBP2, PTEN, PTGER2, PTGER4, PTGES, PTGIR, PTGS1,
PTGS2, PTK2, PTK2B, PTPN1, PTTG1, RAF1, RARA, RARB, RB1, RBL1, RELA, REST, RETN, RLIM, RNASE2, RNLS, RPL3, RPS6KA5, RUNX1, RUNX1T1, RXRA, SELENBP1, SELENOW, SERPINA1, SERPINA3,
SERPINE1, SGPL1, SIGIRR, SIN3A, SIRT1, SKIL, SKP2, SLC11A1, SLC19A1, SLC19A2, SLC19A3, SLC25A1, SLC25A20, SLC29A1, SLC2A3, SLC39A1, SLC39A8, SLC3A2, SLC47A1, SLC52A1, SLC52A3, SLC5A5, SLC67A1, SLC7A1, SLC9A2,
SLC9A3, SLU7, SMAD2, SMAD3, SMAD4, SMAD7, SMARCA4, SNCAIP, SND1, SOCS3, SOD1, SOD2, SOD3, SOX9, SP1, SP2, SP3, SP4, SP7, SPI1, SPP1, SREBF1, SRF, SRSF3, ST6GALNAC4,
ST8SIA1, STAT1, STAT3, STAT6, STC1, STK11, STRAP, SUB1, SULT1A1, SULT2B1, SUV39H1, SYN1, TAF1, TAF4, TAL1, TARBP1, TBX2, TBX21, TBX3, TBXA2R, TCF7L2, TCL1A, TERC, TERF2, TERT,
TFAP2A, TFAP2C, TFCP2, TFF1, TGFB1, TGFBI, TGFBR2, TGM1, TH, THBD, THPO, TICAM1, TIGAR, TIMP1, TIMP2, TIMP3, TINF2, TLR2, TLR4, TMPRSS4, TNC, TNF, TNFAIP1, TNFRSF10B, TNFRSF11B,
TNFSF10, TNIP1, TOMM34, TOP2B, TP53, TP73, TPK1, TRERF1, TWIST1, TYMP, UBE2B, UGCG, USF1, USP22, UTRN, VDR, VEGFA, VHL, WFS1, WIF1, WNT9A, WT1, XPO1, XYLT1, YY1,
ZBTB10, ZBTB2, ZBTB48, ZBTB7A, ZBTB7B, ZBTB8A, ZEB2, ZNF148
